Set: Hereditary Motor And Sensory Neuropathy
Species: Homo sapiens
Database: Harmonizome dataset DisGeNET Gene-Disease Associations
Link: https://www.disgenet.org/browser/0/1/0/C0751036
Set type: disease
Association: gene-disease associations curated from genetic association studies
Measurement: genetic association by data aggregation from genome-wide association and other genetic association studies

Genes (67):
- AARS1 (alanyl-tRNA synthetase 1)
- AIFM1 (apoptosis inducing factor mitochondria associated 1)
- AMACR (alpha-methylacyl-CoA racemase)
- ATP7A (ATPase copper transporting alpha)
- BSCL2 (BSCL2 lipid droplet biogenesis associated, seipin)
- CHCHD10 (coiled-coil-helix-coiled-coil-helix domain containing 10)
- COX6A1 (cytochrome c oxidase subunit 6A1)
- CTSL (cathepsin L)
- DHTKD1 (dehydrogenase E1 and transketolase domain containing 1)
- DNAJB2 (DnaJ heat shock protein family (Hsp40) member B2)
- DNM2 (dynamin 2)
- DYNC1H1 (dynein cytoplasmic 1 heavy chain 1)
- EGR2 (early growth response 2)
- ERBB2 (erb-b2 receptor tyrosine kinase 2)
- ERBB3 (erb-b2 receptor tyrosine kinase 3)
- FDXR (ferredoxin reductase)
- FGD4 (FYVE, RhoGEF and PH domain containing 4)
- FIG4 (FIG4 phosphoinositide 5-phosphatase)
- FXN (frataxin)
- GARS1 (glycyl-tRNA synthetase 1)
- GDAP1 (ganglioside induced differentiation associated protein 1)
- GJB1 (gap junction protein beta 1)
- HINT1 (histidine triad nucleotide binding protein 1)
- HOXD10 (homeobox D10)
- HSPB1 (heat shock protein family B (small) member 1)
- HSPB2 (heat shock protein family B (small) member 2)
- HSPB3 (heat shock protein family B (small) member 3)
- HSPB8 (heat shock protein family B (small) member 8)
- IGHMBP2 (immunoglobulin mu DNA binding protein 2)
- KIF1A (kinesin family member 1A)
- KIF1B (kinesin family member 1B)
- KIF5A (kinesin family member 5A)
- LITAF (lipopolysaccharide induced TNF factor)
- LMNA (lamin A/C)
- LRSAM1 (leucine rich repeat and sterile alpha motif containing 1)
- MAD2L1BP (MAD2L1 binding protein)
- MFN2 (mitofusin 2)
- MIP (major intrinsic protein of lens fiber)
- MME (membrane metalloendopeptidase)
- MORC2 (MORC family CW-type zinc finger 2)
- MPZ (myelin protein zero)
- MTMR2 (myotubularin related protein 2)
- NDRG1 (N-myc downstream regulated 1)
- NEFL (neurofilament light chain)
- NLN (neurolysin)
- PMP2 (peripheral myelin protein 2)
- PMP22 (peripheral myelin protein 22)
- PRX (periaxin)
- PXMP2 (peroxisomal membrane protein 2)
- RAB7A (RAB7A, member RAS oncogene family)
- RETREG1 (reticulophagy regulator 1)
- RFC1 (replication factor C subunit 1)
- RNMT (RNA guanine-7 methyltransferase)
- SBF2 (SET binding factor 2)
- SCN9A (sodium voltage-gated channel alpha subunit 9)
- SH3TC2 (SH3 domain and tetratricopeptide repeats 2)
- SLC12A6 (solute carrier family 12 member 6)
- SLC25A46 (solute carrier family 25 member 46)
- SPG7 (SPG7 matrix AAA peptidase subunit, paraplegin)
- SPTLC1 (serine palmitoyltransferase long chain base subunit 1)
- SRI (sorcin)
- TFG (trafficking from ER to golgi regulator)
- TIMM8A (translocase of inner mitochondrial membrane 8A)
- TRPV4 (transient receptor potential cation channel subfamily V member 4)
- TTR (transthyretin)
- VCP (valosin containing protein)
- WNK1 (WNK lysine deficient protein kinase 1)
